Organism: Homo sapiens
Source: Probes & Drugs

Targets (6):
- ALDH1A1 (aldehyde dehydrogenase 1 family member A1): biochemical pActivity 4.45
- GAA (alpha glucosidase): biochemical pActivity 4.55
- HPGD (15-hydroxyprostaglandin dehydrogenase): biochemical pActivity 4.55
- HSD17B10 (hydroxysteroid 17-beta dehydrogenase 10): biochemical pActivity 4.65
- KDM4E (lysine demethylase 4E): biochemical pActivity 4.55
- LMNA (lamin A/C): biochemical pActivity 4.65

Compound: WAY-107407
